Organism: Homo sapiens
Source: Harmonizome dataset CTD Gene-Chemical Interactions
Set type: chemical
Association: gene-chemical associations by manual literature curation
Measurement: association by literature curation

Genes (12):
- MAPK3 (mitogen-activated protein kinase 3)
- CDKN2A (cyclin dependent kinase inhibitor 2A)
- PCNA (proliferating cell nuclear antigen)
- BAX (BCL2 associated X, apoptosis regulator)
- VEGFA (vascular endothelial growth factor A)
- CASP3 (caspase 3)
- AKT1 (AKT serine/threonine kinase 1)
- FGF2 (fibroblast growth factor 2)
- CDKN1A (cyclin dependent kinase inhibitor 1A)
- MAPK1 (mitogen-activated protein kinase 1)
- CDC25C (cell division cycle 25C)
- BCL2L1 (BCL2 like 1)

Set: arsenic tetraoxide
Link: http://ctdbase.org/detail.go?type=chem&acc=C495122
